Organism: Mus musculus
Source: Enrichr library MGI Mammalian Phenotype 2017
Set type: genes associated with a phenotype

Genes (52):
Cacna1s Synm Gaa Slc2a4 Mtm1 Sod2 Vcp Foxn1 Scyl1 Ubr1 Eif2ak4 Pik3ca Lbx1 Dmd Pax7 Barx2 Ercc1 Polg Srpk3 Cacnb1 Lamc1 Selenon Dnm2 Ski Ppard
Nmnat2 Met Traf2 Stac3 Naca Pcsk1 Ryr1 Flnc Myh1 Capn3 Lep Myh4 Itgb1 Hrc Fst Dock1 Dll1 Musk Dnajc5 Meox2 Tbx15 Six1 Sec61a1 Cyp27b1 Trp53
Mcoln1 Gab1

Gene list: MP:0004819 decreased skeletal muscle mass
